# HNT34

Organism: Homo sapiens
Source: Harmonizome dataset CCLE Cell Line Gene CNV Profiles
Set type: cell line
Association: gene-cell line associations by copy number variation of gene across cell lines
Measurement: copy number variation by microarray

A immortal human blood cell line cell that has the characteristics: AML with Ph' chromosome and t(3;3)(q21;q26). Expressing EVI-1 and BCR/ABL mRNA. (Cell Line Ontology, CLO_0050982)

High copy number (11):
UPK3B APBA1 FAM107A FAM3D CFAP20DC PRSS46P PRSS45P ZNF682 ZNF90 LINC00663 ZNF486

Low copy number (327):
LOC100132077 LPA PLEKHA5 SUMO1P1 ZNF217 ZNF890P PFDN4 SNORD12C SNORD12B SNORD12 ZFAS1 ARFGEF2 ZNFX1 SPATA2 TRERNA1 UBE2V1 PEDS1-UBE2V1 PEDS1 DPM1 KCNG1 MOCS3 MIR645 CEBPB BCAS4 RIPOR3
PARD6B RNF114 RMND5A RNF103-CHMP3 LOC100131496 NCOA3 LINC00494 SALL4 MIR3194 MIR3616 ZMYND8 DDX27 CBLN4 ZFP64 OSER1 OSER1-DT R3HDML FITM2 GDAP1L1 RIMS4 KCNK15 CCN5 MIR3646 TTPAL LINC01260
PKIG SLC35H1 CDH22 SLC12A5 ELMO2 ZNF663P ZNF334 MKRN7P OCSTAMP SERINC3 WFDC12 KCNS1 WFDC5 CD40 NCOA5 YWHAB SLC2A10 STK4 TP53RK WFDC9 WFDC11 WFDC10A PI3 SLPI SEMG2
WFDC6 EPPIN SPINT3 EPPIN-WFDC6 RBPJL TP53TG5 UBE2C SYS1 SDC4 WFDC13 WFDC10B PLTP CTSA PCIF1 TNNC2 SNX21 MMP9 KCNB1 SLC9A8 B4GALT5 CSE1L ADNP DOK5 DNTTIP1 WFDC3
SLC13A3 MATN4 PTPN1 JPH2 PIGT WFDC2 STAU1 ZSWIM3 ACOT8 SEMG1 STK4-DT PABPC1L ZSWIM1 NEURL2 SPATA25 ZNF335 TOMM34 PTGIS TSHZ2 SLC35F4 B3GLCT CYP24A1 HNF4A SULF2 PREX1
ADA DBNDD2 SYS1-DBNDD2 MYBL2 L3MBTL1 ACOT11 GTSF1L MAFB LPIN3 EMILIN3 PLCG1 ATP9A SNAI1 TOX2 SRSF6 IFT52 TOP1 ZHX3 SPINT4 NFATC2 OR2T3 FIGNL1 WFDC8 SPMIP7 LOXHD1
OR2T2 DDC SGK2 SNTB1 MIR4756 IKZF1 HTR1B FGF12 RIPPLY2 CYB5R4 HMGN3-AS1 HMGN3 IRAK1BP1 TBX18 LCA5 ELOVL4 MRAP2 PRSS35 LINC01270 PHIP CHD6 RWDD2A PGM3 SIM1 CEP162
POU3F2 SNAP91 NT5E NDUFAF4 TTK FBXL4 MIR4643 CCNC PRDM13 MIR2113 DOP1A SNORD50A SNHG5 SNORD50B ME1 MMS22L MCHR2-AS1 MCHR2 COQ3 SYNCRIP PNISR MANEA UBE3D TSTD3P SNX14
GJA10 CASP8AP2 LINC01621 PNRC1 SRSF12 PM20D2 GABRR1 HEY2 HDDC2 LOC643623 C6orf58 UFL1 FHL5 RNF146 MTCL3 KIAA0408 LYRM2 MDN1 RSPO3 STX7 USP45 TAAR3P TAAR5 SLC18B1 SNORA33
SNORD101 SNORD100 RPS12 LINC00326 TAAR8 TAAR6 CLVS2 SMPDL3A FABP7 MIR4464 SLC35A1 RARS2 GPR63 LINC01590 AKIRIN2 RNF217-AS1 SPACA1 RRAGD UBE2J1 HINT3 TRMT11 FAXC ECHDC1 TPBG IBTK
HTR1E GJB7 CGA TENT5A NMBR CENPW TCF21 LINC01312 VNN3P VNN2 TAAR2 TAAR1 TAAR9 RNGTT BCLAF1 MTFR2 CNR1 MAP3K7 ORC3 SH3BGRL2 MIR4465 FUT9 SMIM8 BCKDHB MIR3662
SERINC1 TMEM244 GJA1 RNF217 VNN1 GRAPL ARHGAP18 MIR3668 VTA1 CFAP206 PEX3 ADAT2 FUCA2 HYMAI SF3B5 CITED2 SMLR1 LINC01010 NHSL1-AS1 CCDC28A ALDH8A1 SLC2A12 HMGA1P7 LINC01277 HSF2
EPHA7 LINC01013 LOC100132735 SLC35D3 IL22RA2 ANKRD6 CCN2 ADGRG6 OLIG3 CTAGE9 OR2A4 ENPP1 LOC285740 LTV1 ASCC3 LOC645434 TPD52L1 THEMIS ABRACL REPS1 ZNF292 ARG1 MTRES1 LOC100507462 ATG5
C6orf163 MYB
